# MP:0005317 increased triglyceride level

Organism: Mus musculus
Source: Enrichr library MGI Mammalian Phenotype 2017
Set type: genes associated with a phenotype

Genes (22):
- Abcg1 (ATP binding cassette subfamily G member 1)
- Abhd5 (abhydrolase domain containing 5)
- Adcy10 (adenylate cyclase 10)
- Adgrg6 (adhesion G protein-coupled receptor G6)
- Bhmt (betaine-homocysteine methyltransferase)
- Bmal1 (basic helix-loop-helix ARNT like 1)
- C3 (complement component 3)
- Cav1 (caveolin 1, caveolae protein)
- Cdkal1 (CDK5 regulatory subunit associated protein 1-like 1)
- Ceacam1 (CEA cell adhesion molecule 1)
- Eci1 (enoyl-Coenzyme A delta isomerase 1)
- Fabp3 (fatty acid binding protein 3, muscle and heart)
- Hrh1 (histamine receptor H1)
- Lmna (lamin A)
- Lpin1 (lipin 1)
- Lpl (lipoprotein lipase)
- Nqo1 (NAD(P)H dehydrogenase, quinone 1)
- Pde3b (phosphodiesterase 3B, cGMP-inhibited)
- Ppara (peroxisome proliferator activated receptor alpha)
- Ppp1r3c (protein phosphatase 1, regulatory subunit 3C)
- Socs2 (suppressor of cytokine signaling 2)
- Xdh (xanthine dehydrogenase)
